GO term: structural constituent of eye lens
Species: Sus scrofa
Database: Gene Ontology annotations
Description: The action of a molecule that contributes to the structural integrity of the lens of an eye.
Identifier: GO:0005212
Parent terms: is a structural molecule activity
Aspect: molecular function
Evidence codes: IBA biological aspect of ancestor; IEA electronic annotation

Genes annotated directly (2):
- CRYGS (crystallin gamma S): enables, IBA; IEA
- BFSP1 (beaded filament structural protein 1): enables, IEA; IBA

Genes annotated directly: enables, IBA (12):
- CRYBA1 (crystallin beta A1)
- CRYBA2 (crystallin beta A2)
- CRYBB1 (crystallin beta B1)
- CRYBB2 (crystallin beta B2)
- CRYBB3 (crystallin beta B3)
- CRYBG3 (crystallin beta-gamma domain containing 3)
- CRYGC
- CRYGD
- CRYGN (crystallin gamma N)
- LOC100154892 (gamma-crystallin F)
- LOC100156107 (gamma-crystallin B)
- LOC100522220 (gamma-crystallin F)

Genes annotated directly: enables, IEA (7):
- BFSP2 (beaded filament structural protein 2)
- CPOX (coproporphyrinogen oxidase)
- CRYAA (crystallin alpha A)
- CRYAB (crystallin alpha B)
- HSPB6 (heat shock protein family B (small) member 6)
- LIM2 (lens intrinsic membrane protein 2)
- MIP (major intrinsic protein of lens fiber)
